Organism: Saccharomyces cerevisiae
Source: YeastEnrichr library GO Biological Process 2018
Set type: genes annotated to a Gene Ontology biological process

Genes (23):
ASP1 ASP3-1 ASP3-2 ASP3-3 ASP3-4 DLD1 DLD2 FDC1 FDH1 GOR1 MBP1 PAD1 PAH1 POT1 SPS19 SWI4 SWI6 TES1 UGA1 UGA2 UGA3 XBP1 YER010C

Gene list: monocarboxylic acid catabolic process (GO:0072329)
